GO term: regulation of appetite
Species: Danio rerio
Database: Gene Ontology annotations
Description: Any process which modulates appetite, the desire or physical craving for food.
Identifier: GO:0032098
Parent terms: is a regulation of biological quality; part of response to nutrient levels
Child terms with annotated genes: negative regulation of appetite (5)
Aspect: biological process
Evidence codes: IEA electronic annotation; ISS sequence or structural similarity

Genes annotated directly (3):
- pter (phosphotriesterase related): involved in, ISS
- htr4 (5-hydroxytryptamine receptor 4): involved in, IEA
- si:dkey-247m21.3 (si:dkey-247m21.3): involved in, IEA

Further genes annotated to more specific terms (5):
- gdf15 (growth differentiation factor 15)
- cart1 (cocaine- and amphetamine-regulated transcript 1)
- spx (spexin hormone)
- cart3 (cocaine- and amphetamine-regulated transcript 3)
- si:ch211-191i18.4 (si:ch211-191i18.4)
